activin receptor binding
Danio rerio, Gene Ontology annotations

Binding to an activin receptor.

Identifier: GO:0070697
Parent terms: is a transmembrane receptor protein serine/threonine kinase binding
Child terms with annotated genes: type II activin receptor binding (1)
Aspect: molecular function
Evidence codes: IBA biological aspect of ancestor

Genes annotated directly (1):
- tdgf1 (teratocarcinoma-derived growth factor 1): enables, IBA

Further genes annotated to more specific terms (1):
magi2a
